microRNA set: GMFB
Species: Homo sapiens
Database: miEAA, miRTarBase mature

microRNAs (46):
- hsa-miR-24-3p
- hsa-miR-4434
- hsa-miR-1468-3p
- hsa-miR-301b-3p
- hsa-miR-19a-3p
- hsa-miR-34c-5p
- hsa-miR-548aw
- hsa-miR-4516
- hsa-miR-449a
- hsa-miR-19b-3p
- hsa-miR-548aj-5p
- hsa-miR-4308
- hsa-miR-4292
- hsa-miR-7844-5p
- hsa-miR-548t-5p
- hsa-miR-548au-3p
- hsa-miR-6507-3p
- hsa-miR-196a-5p
- hsa-miR-125b-2-3p
- hsa-miR-454-3p
- hsa-miR-548f-5p
- hsa-miR-548az-5p
- hsa-miR-548g-5p
- hsa-miR-4531
- hsa-miR-548n
- hsa-miR-4254
- hsa-miR-4457
- hsa-miR-301a-3p
- hsa-miR-1264
- hsa-miR-6868-5p
- hsa-miR-3666
- hsa-miR-6791-5p
- hsa-miR-513b-5p
- hsa-miR-6499-3p
- hsa-miR-30a-5p
- hsa-miR-145-5p
- hsa-miR-302a-5p
- hsa-miR-186-5p
- hsa-miR-5703
- hsa-miR-548x-5p
- hsa-miR-2114-5p
- hsa-miR-130a-3p
- hsa-miR-34a-5p
- hsa-miR-4295
- hsa-miR-449b-5p
- hsa-miR-130b-3p
